Set: regulation of extent of cell growth (GO:0061387)
Species: Caenorhabditis elegans
Database: WormEnrichr library GO Biological Process GeneRIF
Set type: genes linked to the term through PubMed papers that mention both

Genes (18):
- cul-4 (Cullin-4)
- dlk-1 (Mitogen-activated protein kinase kinase kinase dlk-1)
- mbk-1 (Dual specificity tyrosine-phosphorylation-regulated kinase mbk-1)
- rha-1 (ATP-dependent RNA helicase A;RNA helicase)
- unc-86 (Transcription factor unc-86)
- lin-41 (Protein lin-41)
- ins-4 (putative insulin-like peptide beta-type 1)
- ddb-1 (DNA damage-binding protein 1)
- mir-124 (ncRNA)
- hpl-1 (Chromobox protein homolog hpl-1)
- hpl-2 (Chromobox protein homolog hpl-2)
- ttx-3 (LIM/homeobox protein ttx-3)
- daf-2 (Insulin-like receptor subunit beta;Protein kinase domain-containing protein;receptor protein-tyrosine kinase)
- mrg-1 (Mortality factor related protein 1)
- daf-28 (uncharacterized protein)
- rfp-1 (E3 ubiquitin-protein ligase bre-1)
- cdt-1 (CDT1 Geminin-binding domain-containing protein)
- lip-1 (Dual specificity protein phosphatase lip-1)
